microRNA set: Mcl1
Species: Rattus norvegicus
Database: miEAA, miRTarBase mature

microRNAs (3):
- rno-miR-106b-5p
- rno-miR-29a-3p
- rno-miR-29c-3p
